Life stage: 272 min post first-cleavage Ce
Species: Caenorhabditis elegans
Database: WormBase development annotations
Description: The time period encompassing the 272nd minute post first cleavage at 20 Centigrade with respect to Sulston's lineage tree.
Identifier: WBls:0000383
Parent terms: is a occurrent; is a C. elegans life stage occurring during gastrulation; part of gastrulating embryo Ce

Genes expressed at this stage: WBPaper00040986 (81):
- alr-1 (Homeobox ARX homolog alr-1)
- ama-1 (DNA-directed RNA polymerase II subunit RPB1)
- attf-4 (AT hook-containing protein attf-4)
- B0310.2 (C2H2-type domain-containing protein;Putative zinc finger protein B0310.2)
- C25D7.10 (TPT domain-containing protein)
- C50F7.5 (Basic proline-rich protein)
- cdc-5L (Cell division cycle 5-like protein)
- ceh-16 (Homeobox protein engrailed-like ceh-16)
- ceh-21 (Homeobox protein ceh-21)
- ceh-32 (Homeobox protein ceh-32)
- ceh-36 (Homeobox protein ceh-36)
- ceh-41 (Homeobox domain-containing protein)
- ceh-43 (Homeobox domain-containing protein;Homeobox protein ceh-43)
- ceh-6 (Homeobox protein ceh-6)
- cep-1 (Transcription factor cep-1)
- cnd-1 (Neurogenic differentiation factor 1)
- dhhc-10 (Palmitoyltransferase)
- die-1 (C2H2-type domain-containing protein)
- dpl-1 (Transcription factor dpl-1)
- dpy-31 (Zinc metalloproteinase dpy-31)
- dsl-1 (Delta-like protein dsl-1)
- eef-1A.1 (Elongation factor 1-alpha)
- egl-27 (Egg-laying defective protein 27;GATA-type domain-containing protein)
- egl-5 (Homeobox protein egl-5)
- elt-1 (GATA-type domain-containing protein;Transcription factor elt-1)
- elt-6 (Transcription factor elt-6)
- eor-1 (C2H2-type domain-containing protein;Zinc finger protein)
- F16B12.6 (DUF7747 domain-containing protein)
- F21D5.9 (C2H2-type domain-containing protein)
- fkh-4 (Forkhead box protein fkh-4)
- gadr-1 (pseudo)
- ges-1 (Gut esterase 1)
- glp-1 (glp-1/Notch intracellular domain)
- hlh-16 (BHLH domain-containing protein)
- hlh-26 (Helix-loop-helix protein 26)
- hlh-3 (Helix-loop-helix protein 3)
- lin-11 (Protein lin-11)
- lin-26 (Transcription factor lin-26)
- lin-32 (Protein lin-32)
- lin-39 (Homeobox protein lin-39)
- lsy-27 (Zinc finger protein lsy-27)
- mab-5 (Homeobox protein mab-5)
- madf-10 (MADF domain-containing protein)
- mep-1 (MOG interacting and ectopic P-granules protein 1)
- mir-57 (ncRNA)
- mnm-2 (Zinc finger protein mnm-2)
- moe-3 (CCCH-type zinc finger protein moe-3)
- myrf-2 (Myelin regulatory factor homolog 2, N-terminal)
- nfyb-1 (Nuclear transcription factor Y subunit nfyb-1)
- nhr-171 (Nuclear receptor domain-containing protein)
- nhr-2 (Nuclear hormone receptor family member nhr-2)
- nhr-23 (Nuclear hormone receptor family member nhr-23)
- nhr-25 (Nuclear hormone receptor family member nhr-25)
- nhr-49 (NR LBD domain-containing protein;Nuclear hormone receptor family member nhr-49)
- nhr-67 (Nuclear hormone receptor family member nhr-67)
- nhr-68 (NR LBD domain-containing protein;Nuclear hormone receptor family member nhr-68)
- nhr-69 (Nuclear hormone receptor family member nhr-69)
- nhr-79 (Nuclear hormone receptor family member nhr-79;Nuclear receptor domain-containing protein)
- pal-1 (Homeobox protein pal-1)
- pbrm-1 (Bromo domain-containing protein;HMG box domain-containing protein)
- pgp-3 (Multidrug resistance protein pgp-3)
- pha-4 (Defective pharyngeal development protein 4)
- pros-1 (Homeobox protein prospero homolog 1)
- R144.3 (C2H2-type domain-containing protein)
- rad-54.L2 (Helicase ARIP4;Helicase ATP-binding domain-containing protein)
- rbm-26 (C3H1-type domain-containing protein;RRM domain-containing protein)
- saeg-2 (Suppressor of activated egl-4 protein 2)
- sdz-28 (BTB domain-containing protein)
- sma-9 (Transcription factor sma-9)
- sup-37 (C2H2-type domain-containing protein)
- swsn-7 (ARID domain-containing protein;SWI/SNF chromatin remodeling complex subunit swsn-7)
- T22C8.3 (C2H2-type domain-containing protein)
- tbx-11 (Putative T-box protein 11)
- tbx-35 (T-box transcription factor tbx-35)
- tbx-8 (T-box transcription factor tbx-8)
- tbx-9 (T-box transcription factor tbx-9)
- tlp-1 (Zinc finger protein tlp-1)
- tps-2 (Alpha,alpha-trehalose-phosphate synthase;Trehalose-6-phosphate phosphatase C-terminal domain-containing protein)
- unc-130 (Forkhead box protein unc-130)
- vab-7 (Homeobox protein vab-7)
- zip-8 (bZIP transcription factor 8)
